TG(18:0/18:1(9Z)/18:1(9Z))[iso3]
Homo sapiens, Harmonizome dataset HMDB Metabolites of Enzymes

Link: http://www.hmdb.ca/metabolites/HMDB05403
Set type: metabolite
Association: protein-metabolite associations by manual literature curation
Measurement: association by literature curation

Genes (30):
CPT1B LPL PNLIP PNPLA2 APOC2 LIPF CPT2 PNPLA3 LIPC PNPLA4 LIPE DGAT1 MOGAT2 PNLIPRP1 CEL LIPG MOGAT3 CPT1A LIPA MTTP DGAT2 PLB1 PNLIPRP3 PNLIPRP2 PLIN4
MOGAT1 P4HB GPAT3 MGLL CES1
